# cellular response to sodium dodecyl sulfate

Organism: Pseudomonas aeruginosa PAO1
Source: Gene Ontology annotations
Aspect: biological process
Evidence codes: IEP expression pattern

Any process that results in a change in state or activity of a cell (in terms of movement, secretion, enzyme production, gene expression, etc.) as a result of a sodium dodecyl sulfate (SDS) stimulus.

Genes annotated directly (1):
- cupA1 (fimbrial subunit CupA1): involved in, IEP PMID:19638175

Identifier: GO:0072707
Synonyms: cellular response to SDS
Parent terms: is a response to sodium dodecyl sulfate; is a cellular response to oxygen-containing compound
